Organism: Nakaseomyces glabratus CBS 138
Source: Gene Ontology annotations
Aspect: biological process
Evidence codes: IEA electronic annotation

Genes annotated directly (1):
- CAGL0K09790g: acts upstream of or within, IEA

Further genes annotated to more specific terms (53):
BNR1, CAGL0A03872g, CAGL0B02035g, CAGL0C02453g, CAGL0F00275g, CAGL0F00517g, CAGL0F00671g, CAGL0F07491g, CAGL0G02827g, CAGL0G04895g, CAGL0G07359g, CAGL0G07909g, CAGL0G08558g, CAGL0G09735g, CAGL0G10065g, CAGL0H00891g, CAGL0H06281g, CAGL0H10516g, CAGL0I02464g, CAGL0I02750g, CAGL0I07029g, CAGL0I09064g, CAGL0J05544g, CAGL0J05632g, CAGL0J05742g,
CAGL0J06798g, CAGL0J07172g, CAGL0J08206g, CAGL0J08888g, CAGL0J10450g, CAGL0K01133g, CAGL0K02783g, CAGL0K03487g, CAGL0K07095g, CAGL0K08954g, CAGL0K12892g, CAGL0L04136g, CAGL0L05390g, CAGL0L07788g, CAGL0L08338g, CAGL0L10252g, CAGL0L12144g, CAGL0M07898g, CAGL0M11396g, CAGL0M12595g, CAP2, CBK1, COF1, KAR3, PFY1,
ROM2, TUB2, VIP1

GO term: cytoskeleton organization
A process that is carried out at the cellular level which results in the assembly, arrangement of constituent parts, or disassembly of cytoskeletal structures.
Identifier: GO:0007010
Synonyms: cytoskeleton organisation
Parent terms: is a organelle organization
Child terms with annotated genes: microtubule cytoskeleton organization (17); actin cytoskeleton organization (36); cortical cytoskeleton organization (17); establishment or maintenance of cytoskeleton polarity (6); septin cytoskeleton organization (1)
